RXRA (retinoid X receptor alpha)
Homo sapiens, LncTarD

Positively regulated targets (1):
- HULC (hepatocellular carcinoma up-regulated long non-coding RNA): Hepatocellular carcinoma, transcriptional regulation, lipid metabolic process(-);RXRA signaling pathway(+); PMID 25592151
